normal horsetail movement
Schizosaccharomyces pombe, PomBase single-locus phenotype annotations

A cellular process phenotype in which horsetail movement is normal (i.e. indistinguishable from wild type). Horsetail movement is the oscillatory movement of the nucleus that takes place during meiotic prophase I.

Identifier: FYPO:0003835
Synonyms: normal dynein-driven meiotic oscillatory nuclear movement; normal horsetail nuclear movement
Parent terms: is a normal transport; is a normal meiotic cell cycle process

Genes whose perturbation gives this phenotype (8):
- cdc25 (protein tyrosine phosphatase Cdc25): cdc25+ (wild_type, Overexpression, microscopy) PMID:25492408; cdc25+ (wild_type, Knockdown, microscopy) PMID:25492408
- meu13 (TBPIP family protein): meu13delta (deletion, microscopy) PMID:11447128
- rec11 (meiotic cohesin complex STAG protein Rec11): rec11-5A (amino_acid_mutation, Not assayed or wild type, microscopy) PMID:25579976
- meu10 (GPI-anchored protein Meu10): meu10delta (deletion, microscopy) PMID:11895484
- mei4 (DNA-binding forkhead transcription factor, meiotic Mei4): mei4-P572 (unknown, Not assayed or wild type, microscopy) PMID:10855500
- myo1 (myosin I myo1): myo1delta (deletion, microscopy) PMID:28292899
- lig4 (DNA repair ligase Lig4): lig4delta (deletion, microscopy) PMID:17632059
- rec12 (DNA topoisomerase type II (DSB-forming) Rec12/Spo11): rec12delta (deletion, microscopy) PMID:11447128; rec12delta (deletion, microscopy) PMID:17632059
